Organism: Homo sapiens
Source: miEAA, GO Annotations indirect mature

microRNAs (36):
hsa-let-7d-5p hsa-miR-155-5p hsa-miR-1827 hsa-miR-187-5p hsa-miR-192-5p hsa-miR-196a-5p hsa-miR-203b-3p hsa-miR-215-5p hsa-miR-24-3p hsa-miR-30c-5p hsa-miR-335-5p hsa-miR-383-3p hsa-miR-3929 hsa-miR-4284 hsa-miR-4478 hsa-miR-450a-1-3p hsa-miR-4649-3p hsa-miR-4722-5p hsa-miR-4747-5p hsa-miR-4761-5p hsa-miR-4768-3p hsa-miR-485-5p hsa-miR-5196-5p hsa-miR-665 hsa-miR-6748-5p
hsa-miR-6769a-5p hsa-miR-6769b-5p hsa-miR-6808-5p hsa-miR-6821-5p hsa-miR-6884-5p hsa-miR-6893-5p hsa-miR-7158-3p hsa-miR-7160-5p hsa-miR-7977 hsa-miR-940 hsa-miR-943

microRNA set: checkpoint clamp complex (GO:0030896)
